GO term: antigen processing and presentation of endogenous peptide antigen via MHC class I
Species: Mus musculus
Database: Gene Ontology annotations
Description: The process in which an antigen-presenting cell expresses a peptide antigen of endogenous origin on its cell surface in association with an MHC class I protein complex. The peptide antigen is typically, but not always, processed from a whole protein. Class I here refers to classical class I molecules.
Identifier: GO:0019885
Synonyms: endogenous peptide antigen processing and presentation via MHC class I
Parent terms: is a antigen processing and presentation of peptide antigen via MHC class I; is a antigen processing and presentation of endogenous peptide antigen
Child terms with annotated genes: antigen processing and presentation of endogenous peptide antigen via MHC class I via ER pathway (26)
Aspect: biological process
Evidence codes: IBA biological aspect of ancestor; IEA electronic annotation; ISO sequence orthology; ISS sequence or structural similarity

Genes annotated directly (6):
- Tapbp (TAP binding protein): acts upstream of or within, ISO | involved in, IEA
- Get3 (guided entry of tail-anchored proteins factor 3, ATPase): acts upstream of or within, ISO
- Tap2 (transporter 2, ATP-binding cassette, sub-family B (MDR/TAP)): acts upstream of or within, ISO | involved in, IEA; ISO
- B2m (beta-2 microglobulin): involved in, IEA; ISO
- Tap1 (transporter 1, ATP-binding cassette, sub-family B (MDR/TAP)): acts upstream of or within, ISO | involved in, IBA; IEA; ISO
- Ide (insulin degrading enzyme): involved in, ISS; ISO

Further genes annotated to more specific terms (25):
H2-D1, Raet1b, H2-M1, H2-T3, Raet1d, H2-Q7, Raet1a, H2-M11, H2-L, Azgp1, H2-T24, H2-K1, H2-M10.1, H2-T23, H2-M2, H2-Q8, H2-Q9, Raet1c, H60c, H60b, H2-T5, Raet1e, H2-M9, H2-Q10, H2-Q6
